dolichyl-phosphate-mannose-protein mannosyltransferase activity
Rattus norvegicus, Gene Ontology annotations

Catalysis of the reaction: dolichyl phosphate D-mannose + protein = dolichyl phosphate + O-D-mannosylprotein.

Identifier: GO:0004169
Synonyms: dolichyl-phosphate-mannose-protein O-mannosyltransferase activity; protein O-mannosyltransferase activity
Parent terms: is a mannosyltransferase activity; is a catalytic activity, acting on a protein
Aspect: molecular function
Evidence codes: IBA biological aspect of ancestor; IEA electronic annotation; ISO sequence orthology

Genes annotated directly (3):
- Pomt1 (protein-O-mannosyltransferase 1): contributes to, IEA; ISO | enables, IEA; IBA
- Pomt2 (protein-O-mannosyltransferase 2): contributes to, ISO | enables, IEA; IBA
- Tmem260 (transmembrane protein 260): enables, ISO

Genes annotated directly: enables, IEA; ISO (4):
- Tmtc1 (transmembrane O-mannosyltransferase targeting cadherins 1)
- Tmtc2 (transmembrane O-mannosyltransferase targeting cadherins 2)
- Tmtc3 (transmembrane O-mannosyltransferase targeting cadherins 3)
- Tmtc4 (transmembrane O-mannosyltransferase targeting cadherins 4)
